# PMC8575900-41467 2021 26787 MOESM5 ESM.xlsx-LDL UP-Gene Symbol

Organism: Homo sapiens
Source: Enrichr library Rummagene signatures
Set type: gene sets mined from supplementary tables of open-access papers
Resource: https://rummagene.com/

Labelled up (642):
AADAC, ABCA2, ABCC3, ABCD4, ACACB, ACADL, ACE, ACKR5, ACOT11, ACRV1, ADAM20, ADAM8, ADCK5, ADCY1, ADGRG1, ADRA1B, AGFG2, AGRN, AKAP17A, AKAP17BP, AKR1C1, AKR1C2, AKR1C3, AKR1C4, AMBRA1,
ANTXR1, AP1S3, APOA4, APOL6, ARHGAP25, ARHGEF10, ARHGEF2, ARHGEF7, ARHGEF9, ARX, ASAH2, ASB4, ASCL1, ATF7, ATG2B, ATM, ATP10A, ATP13A2, ATP1A2, ATP2B3, ATXN7, AXIN2, B3GNT4, B4GALNT4, B4GALT1,
BCL2L14, BCL6, BCL6B, BCLAF3, BFSP2, BICDL2, BMP15, BOC, BRD4, BRSK2, BTBD7, BTNL9, C1GALT1C1, C1QTNF6, C5AR1, C6, C8A, CABYR, CACNA1C, CACNA1G, CACNB4, CACNG1, CACNG5, CACYBP, CADM1,
CALHM2, CALN1, CAMSAP1, CAPN12, CARD14, CARNS1, CASP4, CASP5, CATSPER2, CBX8, CCDC150, CCDC88A, CCKAR, CCL28, CD226, CD28, CD300LB, CD40, CD5, CDAN1, CDC14B, CDC14C, CDC50B, CDH12, CDH23,
CDH8, CDHR1, CDHR2, CDHR5, CDK18, CDK5R2, CDKN1C, CEACAM19, CELF2, CEP104, CEP128, CEP70, CEPT1, CFAP206, CFAP20DC, CFB, CHIC1, CHML, CHRNB2, CHST11, CHST3, CLASP2, CLDN10, CLEC11A, CLEC14A,
CLEC1B, CLEC3A, CLIC5, CLN8, CLTB, CLTC, CLXN, CMTM2, CNGB1, CNTNAP5, COL12A1, COL17A1, COL3A1, COL4A2, COL4A3, COQ8A, CPT1A, CPXM1, CRAT, CREB3L2, CREBZF, CTDSPL, CXCL12, CXCR4, CYB561,
CYBB, CYBRD1, CYP26A1, CYP2C18, CYP2C19, CYP2C9, CYP2D6, CYP2D7, CYP3A43, CYP3A5, CYSLTR2, DAAM2, DCLK1, DDA1, DDX25, DEDD, DENND2C, DIAPH1, DIO2, DLGAP4, DMPK, DNAH1, DNAH10, DNAH6, DNASE1,
DNM3, DOCK8, DOK1, DOK5, DOK6, DPEP3, DPY19L1, DPYSL4, DRC2, DUSP23, EBF1, EFCAB6, EFNA3, EGFL6, EGFR, ELAC1, ELAVL3, ELK4, EMC1, ENTHD1, ENTPD3, EPC1, EPG5, EPHA7, EPHA8,
EPS8L1, ERG, ESR1, ETFDH, ETV1, EVC2, EXOG, FAM149A, FAM151A, FASN, FCAMR, FEZF2, FFAR2, FGF18, FIBIN, FIZ1, FJX1, FLVCR2, FMO5, FOXE1, FOXO6, FRZB, FSHB, FTCD, FUT7,
FZD8, G0S2, GABBR2, GABRG2, GAD2, GALNT16, GARIN5A, GAS7, GAST, GATA2, GDF5, GFRA2, GGA2, GLB1L2, GLRB, GLT8D2, GNAQ, GNG4, GP2, GPBAR1, GPNMB, GPR107, GPR132, GPR137B, GPR176,
GPR21, GREM1, GRIK2, GRIK5, GRIN1, GRIN2A, GSX2, GTPBP10, GZF1, HAPLN3, HAS1, HIC2, HLX, HMCN2, HOMEZ, HS3ST5, HSPB6, HTR4, IBA57, IFT140, IGSF10, IL7R, INO80D, INTS6, IRAG2,
ITFG2, ITSN2, JPH3, JRK, KALRN, KANK3, KAT6A, KCNF1, KCNIP4, KCNJ4, KCNJ5, KCNK16, KCNK4, KCNN2, KCTD2, KDM4D, KDM4E, KDM4F, KHK, KIAA1217, KIDINS220, KIF16B, KIR2DL1, KIR2DL2, KIR2DL3,
KIR2DL4, KIR2DL5A, KIR2DL5B, KIR2DP1, KIR2DS1, KIR2DS2, KIR2DS3, KIR2DS4, KIR2DS5, KIR3DL1, KIR3DL2, KIR3DL3, KIR3DP1, KIR3DS1, KLHL12, KLHL14, KLK5, KLK6, KLRD1, KMO, KRT13, KRTAP4-11, KRTCAP2, LAMA2, LCP1,
LEF1, LETM1, LGR5, LHFPL4, LILRA1, LILRA2, LILRA3, LILRA4, LILRA6, LILRB1, LILRB2, LILRB5, LIMS2, LIPH, LIX1, LMLN, LMOD3, LNPEP, LRCH4, LRRC43, LRRC56, LRRC74A, LRRIQ3, LRRTM1, LST1,
LTF, LYNX1, LYNX1-SLURP2, MAN1A2, MAOA, MAP7, MAPK12, MAPK8IP3, MBD1, MBNL2, MCHR1, MCM3AP, MCTP1, MCTS1, ME2, MERTK, MFSD1, MIB2, MICAL2, MINK1, MLIP, MLLT6, MOB3B, MORN5, MPEG1,
MPO, MRTFB, MTHFR, MUS81, MYLK4, MYO16, MZT1, N4BP2L2, NAB2, NATD1, NCAM1, NCF4, NDRG2, NDUFA11, NEDD9, NEK11, NELL1, NENF, NFKBID, NIBAN1, NIBAN3, NIPA1, NKTR, NMT2, NMUR1,
NNMT, NOTCH4, NPR3, NPVF, NR0B1, NR2E3, NR4A3, NR5A2, NRAP, NRDE2, NRP2, NSG1, NUP153, NUP214, NUTM2A, NUTM2B, NUTM2D, NUTM2E, NUTM2F, NUTM2G, OGG1, OR1D2, OR1D4, OR1D5, OR1J2,
OR1J4, OR2H2, OR2K2, OSBP2, OSBPL1A, OTUB2, OTULIN, OXT, PACS2, PACSIN1, PADI1, PAK1, PANK2, PCDHGA9, PCP4L1, PCYT1B, PDK4, PDLIM7, PDX1, PECR, PEX11B, PEX2, PEX5L, PHF20L1, PHOX2A,
PIEZO2, PIM1, PLA2G1B, PLCH2, PLPPR5, PLXNB3, PM20D1, PMEPA1, PML, POM121L12, PPHLN1, PRB1, PRB2, PRB3, PRB4, PRDM14, PRELID2, PRG4, PRH1, PRH2, PRKAG2, PRLR, PRMT8, PTGER1, PTGR1,
PTPRG, PYCARD, RAB27B, RAB37, RAB40A, RAB40AL, RAB40B, RAB40C, RAB6A, RAB6C, RAB6D, RALGPS1, RALGPS2, RARA, RARG, RASGEF1B, RASSF6, RBFOX1, RBM20, RBM33, RECQL5, RERGL, RFESD, RFX6, RGS16,
RGS7, RGS8, RND2, RNF168, RNF213, RNF6, RORA, RPF1, RPS6KA2, RREB1, RRH, RUNX3, SACK1C, SAMD1, SCAF11, SEC14L3, SEC23IP, SEL1L, SEMA3A, SERTAD4, SFI1, SFRP1, SFRP4, SGK2, SH2D1A,
SH3BGRL2, SIRPD, SLC17A3, SLC17A7, SLC22A16, SLC23A2, SLC25A27, SLC25A35, SLC25A42, SLC25A45, SLC2A2, SLC5A10, SLCO2B1, SMC2, SMG6, SMG9, SOCS1, SOHLH1, SORBS1, SORCS3, SP3, SPICE1, SPINK6, SPRR1A, SPRR4,
SPRY4, SPTAN1, SRGN, SRRT, SS18, SSX2IP, ST14, ST7L, ST8SIA4, STAB2, STON1, STON1-GTF2A1L, STON2, STRIP2, STX2, STXBP3, SV2B, SYNPO2, SYT2, TAB3, TAC4, TACR1, TAF6L, TAF8, TBC1D2,
TBL1X, TBL1Y, TBX2, TBX6, TCAF2, TCAF2C, TCEANC2, TCL1A, TDRD12, TEDDM1, TEF, TESC, TEX47, THAP3, THBS1, TIPE2, TK2, TLX2, TMED6, TMEM132B, TMEM182, TMEM219, TMEM234, TMEM37, TMEM74,
TMEM87B, TMEM9B, TMPO, TMPRSS15, TNFRSF14, TNNT3, TNRC18, TOX3, TRAFD1, TRIM31, TRIM50, TRIM7, TRMT1, TRMT61A, TRPM3, TRPM7, TSC22D3, TTLL13, TUBA1B, USP4, USP9Y, VASH1, VEGFA, VMO1, VPS13B,
VRTN, VWA5B2, WAS, WDR86, WWP2, YBX2, ZBTB38, ZCCHC13, ZCWPW1, ZMYM6, ZNF248, ZNF318, ZNF397, ZNF622, ZNF777, ZNF800, ZSCAN18

Study: PMC8575900
